Organism: Homo sapiens
Source: Human Phenotype Ontology gene annotations

Genes with this phenotype in their diseases (1):
- FHL1 (four and a half LIM domains 1): X-Linked Scapuloperoneal Muscular Dystrophy (OMIM:300695)

Phenotype: Scapuloperoneal myopathy
Identifier: HP:0009054
Parent terms: is a Abnormal calf musculature morphology; is a Amyotrophy involving the shoulder musculature
